Set: Influenza A virus (A/Northern Territory/60/1968(H3N2)) hemagglutinin (gene: HA)
Species: Homo sapiens
Database: Enrichr library Virus-Host PPI P-HIPSTer 2020
Set type: human proteins that interact, or are predicted to interact, with a virus or viral protein
Resource: http://phipster.org/

Genes (81):
- VSTM2B (V-set and transmembrane domain containing 2B)
- APOA1 (apolipoprotein A1)
- KIR3DS1 (killer cell immunoglobulin like receptor, three Ig domains and short cytoplasmic tail 1)
- YWHAG (tyrosine 3-monooxygenase/tryptophan 5-monooxygenase activation protein gamma)
- GPA33 (glycoprotein A33)
- HLA-DMA (major histocompatibility complex, class II, DM alpha)
- LILRB1 (leukocyte immunoglobulin like receptor B1)
- TRGV3 (T cell receptor gamma variable 3)
- CD7 (CD7 molecule)
- MPZL1 (myelin protein zero like 1)
- BAG3 (BAG cochaperone 3)
- ATM (ATM serine/threonine kinase)
- PKM (pyruvate kinase M1/2)
- YWHAH (tyrosine 3-monooxygenase/tryptophan 5-monooxygenase activation protein eta)
- SFN (stratifin)
- TPM4 (tropomyosin 4)
- UBC (ubiquitin C)
- B2M (beta-2-microglobulin)
- MXRA8 (matrix remodeling associated 8)
- CD101 (CD101 molecule)
- GRB2 (growth factor receptor bound protein 2)
- VCAM1 (vascular cell adhesion molecule 1)
- FN1 (fibronectin 1)
- HAPLN1 (hyaluronan and proteoglycan link protein 1)
- CD4 (CD4 molecule)
- MPZL3 (myelin protein zero like 3)
- NCAN (neurocan)
- HAPLN2 (hyaluronan and proteoglycan link protein 2)
- PILRB (paired immunoglobin like type 2 receptor beta)
- CD8A (CD8 subunit alpha)
- CTLA4 (cytotoxic T-lymphocyte associated protein 4)
- ICOS (inducible T cell costimulator)
- PTPRD (protein tyrosine phosphatase receptor type D)
- EP300 (EP300 lysine acetyltransferase)
- STAT3 (signal transducer and activator of transcription 3)
- IGSF9 (immunoglobulin superfamily member 9)
- CD79B (CD79b molecule)
- ARHGEF4 (Rho guanine nucleotide exchange factor 4)
- ILDR1 (immunoglobulin like domain containing receptor 1)
- UBD (ubiquitin like modifier D)
- IGSF3 (immunoglobulin superfamily member 3)
- YWHAQ (tyrosine 3-monooxygenase/tryptophan 5-monooxygenase activation protein theta)
- TRBC1 (T cell receptor beta constant 1)
- BRCA1 (BRCA1 DNA repair associated)
- NPM1 (nucleophosmin 1)
- MPZ (myelin protein zero)
- HLA-DRA (major histocompatibility complex, class II, DR alpha)
- YWHAB (tyrosine 3-monooxygenase/tryptophan 5-monooxygenase activation protein beta)
- ARRB2 (arrestin beta 2)
- CTNNB1 (catenin beta 1)
- CD274 (CD274 molecule)
- PIK3R1 (phosphoinositide-3-kinase regulatory subunit 1)
- TRBC2 (T cell receptor beta constant 2)
- JAM3 (junctional adhesion molecule 3)
- IGSF8 (immunoglobulin superfamily member 8)
- CD8B (CD8 subunit beta)
- Q6P2N6
- SIRPB2 (signal regulatory protein beta 2)
- VPREB3 (V-set pre-B cell surrogate light chain 3)
- THY1 (Thy-1 cell surface antigen)
- YWHAZ (tyrosine 3-monooxygenase/tryptophan 5-monooxygenase activation protein zeta)
- VSIG1 (V-set and immunoglobulin domain containing 1)
- MPZL2 (myelin protein zero like 2)
- SCN2B (sodium voltage-gated channel beta subunit 2)
- PILRA (paired immunoglobin like type 2 receptor alpha)
- NPTN (neuroplastin)
- SIRPB1 (signal regulatory protein beta 1)
- CD200R1L (CD200 receptor 1 like)
- JAML (junction adhesion molecule like)
- SIRPA (signal regulatory protein alpha)
- TTN (titin)
- CD244 (CD244 molecule)
- SRC (SRC proto-oncogene, non-receptor tyrosine kinase)
- TREM2 (triggering receptor expressed on myeloid cells 2)
- YWHAE (tyrosine 3-monooxygenase/tryptophan 5-monooxygenase activation protein epsilon)
- TIMD4 (T cell immunoglobulin and mucin domain containing 4)
- STAT1 (signal transducer and activator of transcription 1)
- IGSF6 (immunoglobulin superfamily member 6)
- FLT4 (fms related receptor tyrosine kinase 4)
- APP (amyloid beta precursor protein)
- LILRB2 (leukocyte immunoglobulin like receptor B2)
